# Ovarian carcinosarcoma

Organism: Homo sapiens
Source: Enrichr library Rare Diseases AutoRIF Gene Lists
Set type: genes associated with a disease
Resource: https://amp.pharm.mssm.edu/geneshot/

Genes (107):
ABRAXAS1 ACTA2 ADO AFP ANG ARC ARID1A ATM BARD1 BCOR BCR BID BRAF BRCA1 BRCA2 BRIP1 CAD CCS CD274 CD28 CD34 CD4 CD46 CD55 CD59
CD99 CEACAM5 CHAD CHD4 CHEK1 CHEK2 CRP CTNNB1 CYP19A1 DICER1 DLL4 DROSHA EGFR EPCAM ERBB2 EWSR1 F8 FGF3 FGF4 FGFR3 FGFR4 FOXL2 GAN GATA3 GFAP
HLA-A HMGA1 HMGA2 IDE IDS IL10 IRS1 KDR KRAS KY MAK MBD3 MKI67 MLH1 MMP9 MRE11 MSH2 MSH6 MTOR MUC16 MX2 MYB MYC MYOD1 NBN
NF1 NODAL OMP OVGP1 PALB2 PAX8 PIK3CA PMS2 POLE POR PPP2R1A PTEN RAD51C RAD51D RB1 SATB2 SELE SMARCA4 STAR TACSTD2 TERT TNF TNFRSF21 TP53 TTPA
TUBB3 UBB UBC VEGFA VEGFC WT1 ZNF217
